gga-miR-449d-5p
Gallus gallus, miRDB v6.0

Method: targets predicted by MirTarget, scored from 50 to 100; a score above 80 is most likely real

Predicted targets, score 80 to 90 (84):
- GCG (glucagon)
- BRPF3 (bromodomain and PHD finger containing 3)
- SCMH1 (Scm polycomb group protein homolog 1)
- HPS3 (HPS3, biogenesis of lysosomal organelles complex 2 subunit 1)
- LOC427973 (claudin-8)
- PRDM11 (PR/SET domain 11)
- JMJD1C (jumonji domain containing 1C)
- MYRIP (myosin VIIA and Rab interacting protein)
- SNTG1 (syntrophin gamma 1)
- AFF4 (AF4/FMR2 family member 4)
- ACBD3 (acyl-CoA binding domain containing 3)
- CERT1 (ceramide transporter 1)
- PSMG4 (proteasome (prosome, macropain) assembly chaperone 4)
- SORCS3 (sortilin related VPS10 domain containing receptor 3)
- IGF2BP3 (insulin like growth factor 2 mRNA binding protein 3)
- HSBP1 (heat shock factor binding protein 1)
- GORASP2 (golgi reassembly stacking protein 2)
- TMEM164 (transmembrane protein 164)
- RTN4RL1 (reticulon 4 receptor like 1)
- LHX2 (LIM homeobox 2)
- EFCAB7 (EF-hand calcium binding domain 7)
- RNF34 (ring finger protein 34)
- BNC2 (basonuclin 2)
- GALNT7 (polypeptide N-acetylgalactosaminyltransferase 7)
- UNC5D (unc-5 netrin receptor D)
- CELF3 (CUGBP Elav-like family member 3)
- ABAT (4-aminobutyrate aminotransferase)
- UHRF2 (ubiquitin like with PHD and ring finger domains 2)
- GMFB (glia maturation factor beta)
- SMTNL2 (smoothelin like 2)
- TBL1XR1 (transducin beta like 1X receptor 1)
- TCF7 (transcription factor 7)
- RANBP10 (RAN binding protein 10)
- ARHGAP6 (Rho GTPase activating protein 6)
- E2F3 (E2F transcription factor 3)
- LGR4 (leucine rich repeat containing G protein-coupled receptor 4)
- TPPP (tubulin polymerization promoting protein)
- C1orf198 (C1orf198 homolog)
- BMP3 (bone morphogenetic protein 3)
- FRMD4B (FERM domain containing 4B)
- DCX (doublecortin)
- AFDN (afadin, adherens junction formation factor)
- SH3BGRL (SH3 domain binding glutamate rich protein like)
- ANP32A (acidic nuclear phosphoprotein 32 family member A)
- ARID4A (AT-rich interaction domain 4A)
- EDEM3 (ER degradation enhancing alpha-mannosidase like protein 3)
- AP3M1 (adaptor related protein complex 3 mu 1 subunit)
- OXSR1 (oxidative stress responsive 1)
- TAPBPL (TAP binding protein like)
- LOC418423 (uncharacterized LOC418423)
- TESK2 (testis associated actin remodelling kinase 2)
- ARVCF (armadillo repeat gene deleted in velocardiofacial syndrome)
- HNF1A (HNF1 homeobox A)
- H3C34 (H3 clustered histone 34)
- DHRS3 (dehydrogenase/reductase 3)
- UBAP1 (ubiquitin associated protein 1)
- RANGAP1 (Ran GTPase activating protein 1)
- CLOCK (clock circadian regulator)
- EPS15 (epidermal growth factor receptor pathway substrate 15)
- SLC4A7 (solute carrier family 4 member 7)
- CNEP1R1 (CTD nuclear envelope phosphatase 1 regulatory subunit 1)
- LYPD6 (LY6/PLAUR domain containing 6)
- TRAF7 (TNF receptor associated factor 7)
- XRN1 (5'-3' exoribonuclease 1)
- PNRC2 (proline rich nuclear receptor coactivator 2)
- APCDD1L (APC down-regulated 1 like)
- CDYL (chromodomain Y-like)
- TGM2 (transglutaminase 2)
- CHGB (chromogranin B)
- TRPC5 (transient receptor potential cation channel subfamily C member 5)
- ITGA8 (integrin subunit alpha 8)
- BTG2 (BTG anti-proliferation factor 2)
- CHD1 (chromodomain helicase DNA binding protein 1Z)
- RELN (reelin)
- PYGB (phosphorylase, glycogen; brain)
- RAI2 (retinoic acid induced 2)
- MLLT3 (MLLT3, super elongation complex subunit)
- MPP2 (membrane palmitoylated protein 2)
- TRAF6 (TNF receptor associated factor 6)
- ZHX3 (zinc fingers and homeoboxes 3)
- COL12A1 (collagen type XII alpha 1 chain)
- KRT80 (keratin 80)
- PRRG3 (proline rich and Gla domain 3)
- RAB21 (RAB21, member RAS oncogene family)

Predicted targets, score 90 to 100 (40):
PDGFRA, ARHGAP36, KIAA1217, PTPN3, AP1S2, NAV3, GABRA3, EML5, ATP2B4, SCAMP4, EIF4G1, AKAP6, E2F5, FAM76A, FGFRL1, CDK6, NOTCH2, FOXN2, WASF1, ABR, SOGA1, ELK4, ERC1, STRN3, NPR3,
ACOT6, PTER, LRP1B, AMER1, USP24, ACAT2, CASP2, DLL1, LEF1, MGAT4A, UBP1, TMPRSS3, PKP4, TMSB15B, TM9SF3

Transcript models since retired from RefSeq, score 80 or more (59):
XM_004935074, XM_004935478, XM_004937931, XM_004940780, XM_015275285, XM_015276135, XM_015276136, XM_015276137, XM_015277054, XM_015277444, XM_015277715, XM_015278073, XM_015278293, XM_015278535, XM_015278538, XM_015278687, XM_015278728, XM_015278775, XM_015278844, XM_015278895, XM_015281719, XM_015281790, XM_015281895, XM_015281996, XM_015282028,
XM_015282030, XM_015282033, XM_015282432, XM_015284736, XM_015284737, XM_015286758, XM_015286786, XM_015286793, XM_015286800, XM_015288813, XM_015289410, XM_015289870, XM_015289871, XM_015290295, XM_015290680, XM_015291093, XM_015291124, XM_015291426, XM_015291427, XM_015291525, XM_015293116, XM_015293213, XM_015293332, XM_015294000, XM_015296211,
XM_015299096, XM_015299618, XM_015299621, XM_015299623, XM_015299624, XM_015299625, XM_415932, XM_419584, XM_421281
